# Fabp5

Organism: Mus musculus
Source: miEAA, NPInter mature

microRNAs (17):
mmu-miR-376b-3p mmu-miR-346-5p mmu-miR-6389 mmu-miR-363-3p mmu-miR-367-3p mmu-miR-18b-5p mmu-miR-92b-3p mmu-miR-301a-3p mmu-miR-6382 mmu-miR-130b-3p mmu-miR-721 mmu-miR-18a-5p mmu-miR-19a-3p mmu-miR-301b-3p mmu-miR-6341 mmu-miR-25-3p mmu-miR-32-5p
